Organism: Homo sapiens
Source: MSigDB 2026.2.Hs, Human Phenotype Ontology

Members (5):
- SLC30A10 (solute carrier family 30 member 10)
- VMA12 (vacuolar ATPase assembly factor VMA12)
- SLC51B (SLC51 subunit beta)
- VMA22 (vacuolar ATPase assembly factor VMA22)
- FARS2 (phenylalanyl-tRNA synthetase 2, mitochondrial)

Set: HP_COPPER_ACCUMULATION_IN_LIVER
Copper accumulation in liver. An anomalous build up of copper (Cu) in the liver. []
Exact source: HP:0025321
